Organism: Homo sapiens
Source: Alliance of Genome Resources disease annotations
Evidence codes: IAGP association of genotype and phenotype

Associated genes (1):
- TEK (TEK receptor tyrosine kinase): implicated, IAGP

Disease: multiple cutaneous and mucosal venous malformations
A vein disease that is characterized by multiple bluish cutaneous or mucosal venous lesions that has material basis in heterozygous mutation in the TEK gene on chromosome 9p21.
Identifier: DOID:0050792
Synonyms: cutaneomucosal venous malformation; mucocutaneous venous malformations; VMCM; VMCM1
Parent terms: is a autosomal dominant disease; is a arteriovenous malformation; is a skin disease; is a vein disease
